u4 snrnp
Homo sapiens, Harmonizome dataset COMPARTMENTS Curated Protein Localization Evidence Scores

A ribonucleoprotein complex that contains small nuclear RNA U4. (Gene Ontology, GO_0005687)

Set type: cellular component
Association: protein-cellular component associations by integrating evidence from manual literature curation
Measurement: association by literature curation

Genes (9):
SNRPD3, SNRPD2, SNRPD1, SNRPN, SNRPB, SNRPF, SNRPG, SNRPE, PRPF31
